Disease: Dystonia 3, Torsion, X-Linked
Species: Homo sapiens
Database: DisGeNET, all sources
UMLS: C1839130
Class: Disease or Syndrome

Score 0.3 or more (1):
TAF1

Score below 0.1, mostly text-mined (14):
- PRKRA (protein activator of interferon induced protein kinase EIF2AK2)
- THAP1 (THAP domain containing 1)
- CSF2RA (colony stimulating factor 2 receptor subunit alpha)
- DLG3 (discs large MAGUK scaffold protein 3)
- DSC3 (desmocollin 3)
- FOXO4 (forkhead box O4)
- MST1R (macrophage stimulating 1 receptor)
- NONO (non-POU domain containing octamer binding)
- NPY (neuropeptide Y)
- PRKN (parkin RBR E3 ubiquitin protein ligase)
- PGK1 (phosphoglycerate kinase 1)
- SLC2A1 (solute carrier family 2 member 1)
- TH (tyrosine hydroxylase)
- TNF (tumor necrosis factor)
